abnormal primary cilium morphology
Mus musculus (genes given as human orthologs), Harmonizome dataset MPO Gene-Phenotype Associations

any structural anomaly of a cilium found on many different cell types that is typically present in a single copy per cell; a primary cilium may have a variable array of axonemal microtubules and may or may not contain molecular motors (Mammalian Phenotype Ontology, MP_0013203)

Link: http://www.informatics.jax.org/searches/Phat.cgi?id=MP:0013203
Set type: phenotype
Association: gene-phenotype associations from phenotyping studies of knockout mice
Measurement: association by various assays depending on phenotype

Genes (56):
ATMIN, MBD4, PAX8, FGF10, USH1G, IFT122, DLL1, WDPCP, TMEM67, SDCCAG8, MKS1, IFT88, INVS, BBS4, IFT54, GRXCR1, RFX3, TCTN2, KIF3B, NOTO, TBX6, PTK7, GLIS3, IGF1R, ZIC3,
INPP5E, WDR35, CELSR1, BICC1, PKD2, C2CD3, ALMS1, KIF3A, DYNC2LI1, CIMAP3, MYO6, MKKS, INTU, KIAA0586, CDH23, PCDH15, IFT172, WWTR1, FOXJ1, DNAH11, B9D1, CCDC40, NPHP3, PKHD1, IFT57,
PKD1, IFT38, GFY, TMPRSS3, PDZD7, TCTN1
